Gene set: GTEx Lung 20-29 vs 50-59
Species: Homo sapiens
Database: Enrichr library GTEx Aging Signatures 2021
Set type: genes differentially expressed between older and younger samples
Resource: https://gtexportal.org/

Up-regulated or higher (250):
ADAM33, ADCYAP1, ADGRG4, AMPD1, ANKRD62, APOBEC3H, APOC3, APOD, ARHGAP44-AS1, ASIP, ASPN, BBOX1, BCORP1, BRDT, C14orf180, C1QTNF7, C1QTNF7-AS1, CACNA2D3-AS1, CARD17P, CASR, CCL11, CDKN2A, CELA2A, CELA3A, CELA3B,
CHIT1, CHRNA1, CLPS, COMP, COPS5P2, CPA1, CPA2, CRNN, CSP2, CTRB1, CTRB2, CXCL9, CYP11B1, CYP3A7, CYP4F60P, CYYR1-AS1, DAPL1, DDX3Y, DEFB1, DEPP1, DGKK, DLX5, DUX4L26, DUXA, DUXAP8,
ECRG4, EDA2R, EIF1AY, ELAVL3, EPHA5, EPHA6, FABP1, FAM138B, FGF13-AS1, FGF14, FGF17, FIGNL2-DT, FMO3, FMO6P, FRMPD4, FRZB, FTH1P22, GC, GH1, GKN1, GLB1L3, GP2, GPHA2, GPR15, GPR174,
GPR26, GRIP2, GXYLT1P5, H1-3, H2BC18, H2BC26, H2BC5, HAPLN2, HBZ, HMGB1P39, HOXD10, HRC, HS3ST4, HSPA1A, HSPA1B, HTR3C, IDO1, IFNG, INS, INSRR, ISL1, ITGBL1, KCNH5, KCNK2, KCTD16,
KDM5D, KIAA0087, KLF17, LGALS17A, LHX9, LINC00525, LINC00639, LINC00892, LINC00906, LINC00924, LINC00943, LINC00968, LINC01108, LINC01114, LINC01474, LINC01485, LINC01616, LINC01748, LINC01915, LINC02072, LINC02102, LINC02148, LINC02249, LINC02384, LINC02532,
LINC02893, LINC03122, LIPF, LOC100130731, LOC100132834, LOC100422382, LOC100505851, LOC100506474, LOC100533629, LOC101928932, LOC101929130, LOC105376291, LOC105378231, LOC105378318, LOC107986032, LOC284379, LOC339260, LOC574538, LOC642929, LOC643015, LOC644909, LRRC77P, LRRTM4, LVRN, LY86-AS1,
MMP23A, MPPED2, MS4A14, MTATP6P26, MTHFD2P1, MTND4LP13, MTND4P23, MTND5P25, MUC16, NALCN, NALCN-AS1, NLGN4X, NLGN4Y, NPC1L1, NPY5R, NR1H4, NTRK2, NXPE4, OBP2A, OBP2B, OMD, OR2H2, P2RX2, PAMR1, PCDHA2,
PNLIP, PNLIPRP1, PNLIPRP2, PPDPFL, PPIAP39, PRELP, PRKY, PRL, PRRG3, PRSS1, PRSS2, PTCHD4, PTGDR2, PURG, PURPL, RASGRF2, RASGRF2-AS1, REG1A, REG3A, RERGL, RNGTTP1, ROBO2, RPL11P1, RPL13AP12, RPS16P4,
RPS4Y1, RPSAP36, SERPINB13, SERTM2, SLC14A1, SLC35G5, SLC5A12, SLCO1C1, SMARCE1P1, SMIM9, SMOC2, SNAP25-AS1, SNORD14E, SNX31, SOX14, SPRR3, SRARP, SSUH2, STAT4-AS1, SULT2A1, SYNPO2L, TARID, TFF1, TFF2, THEMIS,
TMEM130, TMEM132E, TNN, TSPAN8, TTC3-AS1, TTR, TTTY10, TTTY14, TXLNGY, UMODL1-AS1, USP9Y, UTY, VN1R85P, VTA1P1, VWC2, WDR86, WNT16, WNT6, ZBTB20-AS1, ZFY, ZFY-AS1, ZNF208, ZNF676, ZNF728, ZNNT1

Down-regulated or lower (250):
AADAC, ABCA3, ACOXL, ACP3, ADCY8, ADGRF1, ADM2, AGBL1, AGR2, AGTR2, ALDH3B2, ALOX15B, ANLN, APLN, APOBEC3B, ARHGEF38, ARSL, ASF1B, ATP6V0A4, AURKB, BIRC5, BMP3, BOLA2P2, BPIFA1, BRINP1,
BUB1B, C18orf63, C2-AS1, C9orf152, CCDC141, CCDC144A, CCDC196, CCDC87, CCL20, CCL22, CCL3L3, CCL7, CCNB1, CDC20, CDC25C, CDCA5, CDH15, CDT1, CENPM, CEP55, CFTR, CHI3L1, CLGN, COL11A1, CPB2,
CRTAC1, CSF2, CSF3, CSPG5, CXCL1, CXCL17, CXCL2, CYMP, CYMP-AS1, CYP2C18, CYP2U1-AS1, DCLK3, DEFB4A, DEPDC1, DLGAP5, DLX3, DMBT1, DMBX1, DRGX, E2F8, EHF, EPGN, ESCO2, F11, F11-AS1,
FA2H, FAM111B, FAM194C, FASN, FGL1, FOSB, FREM2, FUT3, FUT6, GDF2, GINS2, GNAT1, GOLT1A, GPR156, GPS2P1, HHIP, HHIP-AS1, HKDC1, HMMR, HP, HPDL, HPR, HTR3A, IGF2BP2-AS1, IRS4,
IRX6, KCNQ3, KCNS1, KIF20A, KIF4A, KLHDC7A, KRT18P38, KRT27, LAD1, LAMP3, LCN2, LGI3, LINC00336, LINC00460, LINC01644, LINC01917, LINC03040, LIPG, LOC100129540, LOC100130550, LOC100288073, LOC101927972, LOC101929237, LOC102724560, LOC339685,
LOC645433, LRP2, LRRC31, LRRC52, LRRC8E, LRRC9, LYPD1, MAP3K15, MCM10, MFSD2A, MGC27382, MND1, MROH9, MSLN, MUC1, MUC21, MYBL2, NAPSA, NCMAP, NEK2, NMU, NR0B2, NUF2, OR52N3P, ORM1,
ORM2, PAK5, PAK6, PARM1-AS1, PBK, PCDHAC2, PCOTH, PEG10, PGC, PHGDH, PIGR, PIMREG, PKMYT1, PLA2G12B, PLA2G3, PLA2G4F, PLAC1, PLPPR1, PPP1R1B, PSAT1, PTX3, RASGRF1, RASSF10, RASSF10-DT, RBBP8NL,
REN, RIBC2, RMST, RN7SKP51, RN7SL650P, RND1, ROR1-AS1, ROS1, RPL26P27, RPL3P6, RPS2P1, RPS6P16, RRM2, S100A14, SAPCD2, SCN1A, SCN1A-AS1, SCTR-AS1, SDR16C5, SERPINB2, SEZ6L2, SFRP5, SFTPA1, SFTPA2, SFTPC,
SFTPD, SGPP2, SH2D5, SIGLEC12, SKA1, SKA3, SLC12A9-AS1, SLC22A3, SLC22A31, SLC26A9, SLC34A2, SLC38A8, SLC46A2, SLC6A14, SLC6A20, SLC9A2, SLCO4C1, SNCAIP-AS3, SPINK1, SPRR2G, SYT3, SYTL5, TENM2, TMEM105, TMEM163,
TMEM213, TMEM72, TMEM92, TMEM97, TMT1B, TOP2A, TPX2, TRIB3, TRIM15, TRIP13, TTC39A, TTC39A-AS1, TTK, UBE2C, UGT2B7, WFDC12, WIF1, WNT7B, XAGE2, XAGE3, XDH, XIST, XKR5, XKR9, ZFP42
